Organism: Homo sapiens
Source: Harmonizome dataset GO Biological Process Annotations 2023
Set type: biological process
Association: gene-biological process associations from curated gene annotations
Measurement: association by literature curation

Genes (15):
SLC23A2, SLC2A10, SLC2A11, SLC2A12, SLC2A6, SLC2A7, SLC2A8, SLC2A9, SLC45A3, SLC50A1, SLC5A1, SLC5A10, SLC5A2, SLC5A3, SLC5A9

Gene set: monosaccharide transmembrane transport
The directed movement of monosaccharides into, out of or within a cell, or between cells, by means of some agent such as a transporter or pore. Monosaccharides are the simplest carbohydrates; they are polyhydric alcohols containing either an aldehyde or a keto group and between three to ten or more carbon atoms. They form the constitutional repeating units of oligo- and polysaccharides. (Gene Ontology, GO_0015749)
Link: http://amigo.geneontology.org/amigo/term/GO_0015749
